Organism: Mus musculus
Source: Mouse Genome Informatics, Mammalian Phenotype annotations of single-gene genotypes

Genes whose perturbation gives this phenotype (17):
- Aurka (aurora kinase A): Aurka<Gt(XQ0149)Wtsi>/Aurka<+> PMID:18801727
- Rbm38 (RNA binding motif protein 38): Rbm38<tm1.1Xch>/Rbm38<tm1.1Xch> PMID:25512531
- Socs1 (suppressor of cytokine signaling 1): Socs1<tm1Jni>/Socs1<+> PMID:15197228
- Ahr (aryl-hydrocarbon receptor): Ahr<tm1Gonz>/Ahr<tm1Gonz> PMID:9396142
- Cat (catalase): Cat<b>/Cat<b>
- Dna2 (DNA replication helicase/nuclease 2): Dna2<tm1.1Lzhg>/Dna2<+> PMID:23604072
- Brca1 (breast cancer 1, early onset): Brca1<tm3Cxd>/Brca1<tm3Cxd> PMID:15485917
- Tnk1 (tyrosine kinase, non-receptor, 1): Tnk1<tm1Sksuf>/Tnk1<+> PMID:18974114
- Cdc20 (cell division cycle 20): Cdc20<tm1.1Pzg>/Cdc20<+> PMID:19528295
- Acox1 (acyl-Coenzyme A oxidase 1, palmitoyl): Acox1<tm1Jkr>/Acox1<tm1Jkr> PMID:9624157
- Srpx (sushi-repeat-containing protein): Srpx<tm1Hzi>/Srpx<tm1Hzi> PMID:17088259
- Fah (fumarylacetoacetate hydrolase): Fah<tm1Mgo>/Fah<tm1Mgo> PMID:7545495
- Usp44 (ubiquitin specific peptidase 44): Usp44<tm1.2Pjgl>/Usp44<tm1.2Pjgl> PMID:23187126
- Nf1 (neurofibromin 1): Nf1<tm1Tyj>/Nf1<+> PMID:7920653
- Sav1 (salvador family WW domain containing 1): Sav1<tm1Dlim>/Sav1<+> PMID:20404163
- Ccng1 (cyclin G1): Ccng1<tm1Sst>/Ccng1<tm1Sst> PMID:12668979
- Fancm (Fanconi anemia, complementation group M): Fancm<tm1.1Htr>/Fancm<tm1.1Htr> PMID:19561169

Phenotype: increased hepatoma incidence
greater than the expected number of malignant tumors composed of neoplastic liver cells in a specific population in a given time period
Identifier: MP:0010264
Synonyms: decreased resistance to hepatoma; increased malignant liver tumor incidence; increased susceptibility to hepatoma
Parent terms: is a increased liver tumor incidence
